# regulation of splicing through sam68

Organism: Homo sapiens
Source: Harmonizome dataset Biocarta Pathways
Set type: pathway
Association: protein-pathway associations from curated pathways
Measurement: association by literature curation

Genes (10):
MAPK3, MAP2K1, HRAS, MAP2K2, KHDRBS1, MAPK1, RAF1, RASA1, SRC, CDK1

Link: http://cgap.nci.nih.gov/Pathways/BioCarta/h_sam68Pathway
